GO term: peptide-N4-(N-acetyl-beta-glucosaminyl)asparagine amidase activity
Species: Gallus gallus
Database: Gene Ontology annotations
Description: Catalysis of the reaction: 4-N-(N-acetyl-D-glucosaminyl)-protein + H2O = N-acetyl-beta-D-glucosaminylamine + peptide L-aspartate. This reaction is the hydrolysis of an N4-(acetyl-beta-D-glucosaminyl)asparagine residue in which the N-acetyl-D-glucosamine residue may be further glycosylated, to yield a (substituted) N-acetyl-beta-D-glucosaminylamine and the peptide containing an aspartic residue.
Identifier: GO:0000224
Synonyms: PNGase
Parent terms: is a hydrolase activity, acting on carbon-nitrogen (but not peptide) bonds, in linear amides
Aspect: molecular function
Evidence codes: IBA biological aspect of ancestor; IEA electronic annotation

Genes annotated directly (1):
- NGLY1 (N-glycanase 1): enables, IEA; IBA
